# swim bladder formation (GO:0048797)

Organism: Danio rerio
Source: FishEnrichr library GO Biological Process GeneRIF Predicted zscore
Set type: genes predicted for the term from their co-expression with genes already linked to it

Genes (81):
abcc4, agt, ak2, aldh1l1, angptl3, apoa4b.1, aqp8a.1, ar, asah2, cat, cd2ap, cdo1, cldn15lb, cldnb, csad, cxadr, cyp3a65, dio1, eepd1, elovl2, erbb3b, esr2a, esr2b, ezra, f10,
fabp1b.1, fabp2, fabp6, fn1b, foxa2, foxa3, ftr82, furina, gadd45aa, gamt, gata6, gba2, gpx4a, grhl3, hsd17b4, igf1, igf2b, igfbp1a, igfbp2a, ihha, jupa, leg1.1, leg1.2, lpar3, maoa,
met, mthfd1b, mttp, myo1b, myo1cb, myo5b, nherf1a, optn, osbpl2b, p2rx4a, pgrmc1, pllp, plxnb2a.1, rbp4, rhoua, sdc2, shbg, slc16a7, slc26a2, slc31a1, slc34a2a, slco1d1, sod1, tfa, tfr2,
tjp3, tm4sf4, tm4sf5, tmprss4a, tp53bp2a, ush1c
